Drugs and their targets in the Therapeutic Target Database (DSigDB)
Organism: Homo sapiens
Each line gives the genes, then the name.

inhibitor of COMT -> 7,8-dihydroxy-4-phenyl-2H-chromen-2-one
inhibitor of COMT -> UNII-X6H65DT067
inhibitor of COMT -> AGN-PC-0MVDHB
inhibitor of COMT -> AGN-PC-0MVPB1
inhibitor of CPB2 -> CHEMBL65910
inhibitor of CPB2 -> 2-Mercaptomethyl-5-guanidinopentanoic acid
inhibitor of CPB2 -> CHEMBL246978
inhibitor of CPB2 -> CHEMBL245591
inhibitor of CPB2 -> L98
inhibitor of CPB2 -> 2-Benzylsuccinic acid
inhibitor of CPB2 -> gemsa
inhibitor of CPB2 -> CHEMBL237008
inhibitor of CPB2 -> UNII-2Q5861SUIG
inhibitor of CPB2 -> CHEMBL571233
inhibitor of CPB2 -> CHEMBL246595
activator of CPS1; drug s of CPS1 -> Carglumic acid
inhibitor of CPT1A, CPT1B; drug s of CPT1A, CPT1B -> PERHEXILINE
inhibitor of FASN; activator of CPT1A, CPT1B -> 3-Carboxy-4-octyl-2-methylenebutyrolactone
activator of CPT1A, CPT1B; drug s of CPT1A, CPT1B -> L-carnitine
inhibitor of CPT1A, CPT1B -> Etomoxirum [Latin]
inhibitor of CRH -> D-phenylalanine
inhibitor of CRH, NPY -> 2-Aminoisobutyric acid
antagonist of CRHR1 -> AGN-PC-075V92
antagonist of CRHR1; drug s of CRHR1 -> CHEMBL291657
antagonist of CRHR1 -> Antalarmin
inhibitor of CRHR1 -> CHEMBL204967
antagonist of CRHR1; drug s of CRHR1 -> AGN-PC-00J1TF
inhibitor of CRHR1 -> CHEMBL290762
antagonist of CRHR1 -> CP-154526
antagonist of CRHR1 -> AGN-PC-0BEOSN
antagonist of CRHR1; drug s of CRHR1 -> PEXACERFONT
antagonist of CRHR1; drug s of CRHR1 -> VERUCERFONT
inhibitor of CRHR1 -> CHEMBL203609
inhibitor of CRHR1 -> CP-376395
antagonist of CRHR1 -> CHEMBL297986
antagonist of CRHR1; drug s of CRHR1 -> UNII-PL877312XZ
antagonist of CRHR1; inhibitor of CRHR1; drug s of CRHR1 -> CP-316311
antagonist of CRHR1 -> Telavancin
antagonist of CRHR1 -> CP 154526
antagonist of CRHR1; drug s of CRHR1 -> EMICERFONT
